GO term: response to radiation
Species: Macaca mulatta
Database: Gene Ontology annotations
Description: Any process that results in a change in state or activity of a cell or an organism (in terms of movement, secretion, enzyme production, gene expression, etc.) as a result of an electromagnetic radiation stimulus. Electromagnetic radiation is a propagating wave in space with electric and magnetic components. These components oscillate at right angles to each other and to the direction of propagation.
Identifier: GO:0009314
Synonyms: response to electromagnetic radiation stimulus; response to radiation stimulus
Parent terms: is a response to abiotic stimulus
Child terms with annotated genes: response to light stimulus (171); response to ionizing radiation (79); cellular response to radiation (115)
Aspect: biological process
Evidence codes: IBA biological aspect of ancestor; IEA electronic annotation; ISS sequence or structural similarity

Genes annotated directly (2):
- POLH (DNA polymerase eta): involved in, IEA; IBA
- TXN (thioredoxin): involved in, ISS

Genes annotated directly: involved in, IEA (7):
- COL3A1 (collagen type III alpha 1 chain)
- PLK3 (polo like kinase 3)
- OGG1 (8-oxoguanine DNA glycosylase)
- CDC25A (cell division cycle 25A)
- HUS1 (HUS1 checkpoint clamp component)
- RNF168 (ring finger protein 168)
- SMC1A (structural maintenance of chromosomes 1A)

Further genes annotated to more specific terms (233):
A0A1D5QH92 A0A1D5QVW9 A0A1I7Q488 AANAT ABRAXAS1 ACTR5 AEN AKT1 ALDH3A1 ATM ATOH7 ATP8A2 ATR AURKB BABAM1 BABAM2 BAK1 BARD1 BCL3 BLM BRAT1 BRCA1 BRCA2 BRCC3 BRSK1
CABP1 CABP2 CABP4 CACNA1F CACNA2D4 CASP9 CAT CCAR2 CCDC66 CCND1 CDKN1A CDKN2D CERS1 CHRD CHRM1 CHRNB2 CLK2 CLOCK CNOT12 COP1 CPT1B CRIP1 CRTC1 CRY1 CRY2
CUL4A CUL4B DCT DCUN1D3 DDB1 DDB2 DEAF1 DHX36 DSG1 DTL ECT2 EGFR EGR1 EIF2S1 ELANE ERCC1 ERCC3 ERCC4 ERCC5 ERCC8 EYA1 EYA3 FBXL21 FBXL3 FIGNL1
FOXB1 GADD45A GNA11 GNAT1 GNAT2 GNAT3 GPX1 GRB2 GRK1 GRK7 GRM6 GUCA1A GUCY2F HOXA1 HRAS HSF1 HYAL1 HYAL2 HYAL3 ID2 IFI16 IL12A IL12B INIP INO80
INTS3 INTS7 IVL KAT5 LIG4 LOC114675515 LOC696443 LOC716070 MAP3K20 MAP3K4 MAP4K3 MAPK11 MAPK13 MAPK14 MDM2 MEN1 METTL3 MFAP4 MME MMP1 MMP2 MMP3 MMP9 MRNIP MTA1
MYC N4BP1 NABP1 NABP2 NDST1 NEDD4 NET1 NETO1 NHEJ1 NIPBL NLRP1 NOC2L NOG NPM1 NUCKS1 OPN1LW OPN1MW OPN1SW OPN3 OPN4 OPN5 PARP1 PAXIP1 PCLAF PDE6B
PDE6C PER1 PER2 PER3 PML POLD3 POLK PPP1CA PRCD PRIMPOL PRKAA1 PRKCD PTPRK RAD1 RAD51 RAD51AP1 RAD9A RAD9B RBX1 RELA RFWD3 RGR RGS9 RGS9BP RHBDD1
RHNO1 RHO RNF8 RP1 RPE65 RPL26 RRH RUVBL2 SCN11A SDE2 SFRP1 SFRP2 SIK1 SIRT1 SIRT6 SLC24A1 SLC24A4 SMPD1 SPIDR SPRTN STK11 TAF1 TAFA2 TANK TICRR
TIMP1 TMEM109 TMEM161A TNF TOPBP1 TP53 TP53I13 TRIAP1 TRIM32 TRPM1 TSPYL5 TUBA4A TULP1 TYR U2AF1L4 UBE2A UBE2B UIMC1 USF1 USP1 USP2 UVSSA WRN XPA XPC
XRCC4 XRCC5 XRCC6 YAP1 YY1 ZBTB1 ZNF319 ZRANB3
